Organism: Arabidopsis thaliana
Source: Gene Ontology annotations
Aspect: biological process
Further genes annotated only to more specific terms: 1447
Evidence codes: IEP expression pattern; IMP mutant phenotype

Genes annotated directly (3):
- AT5G36920 (uncharacterized protein): acts upstream of or within, IMP PMID:25593351
- AT5G36925 (uncharacterized protein): acts upstream of or within, IMP PMID:25593351
- HR4 (homolog of RPW8 4): involved in, IEP PMID:17142483

GO term: response to external biotic stimulus
Any process that results in a change in state or activity of a cell or an organism (in terms of movement, secretion, enzyme production, gene expression, etc.) as a result of an external biotic stimulus, an external stimulus caused by, or produced by living things.
Identifier: GO:0043207
Parent terms: is a response to external stimulus; is a response to biotic stimulus
Child terms with annotated genes: response to molecule of bacterial origin (56); response to molecule of fungal origin (24); response to molecule of oomycetes origin (7); response to other organism (1450); cellular response to external biotic stimulus (3); detection of external biotic stimulus (9)
